Organism: Bos taurus
Source: Gene Ontology annotations
Aspect: biological process
Evidence codes: IEA electronic annotation; ISS sequence or structural similarity

Genes annotated directly (1):
- FAIM2 (Fas apoptotic inhibitory molecule 2): involved in, IEA; ISS

Genes annotated directly: involved in, IEA (5):
HSPA5, SEZ6, SEZ6L, SEZ6L2, UQCRQ

Further genes annotated to more specific terms (2):
DLL1 KIF14

GO term: cerebellar Purkinje cell layer development
The process whose specific outcome is the progression of the cerebellar Purkinje cell layer over time, from its formation to the mature structure. The Purkinje cell layer lies just underneath the molecular layer of the cerebellar cortex. It contains the neuronal cell bodies of the Purkinje cells that are arranged side by side in a single layer. Candelabrum interneurons are vertically oriented between the Purkinje cells. Purkinje neurons are inhibitory and provide the output of the cerebellar cortex through axons that project into the white matter. Extensive dendritic trees from the Purkinje cells extend upward in a single plane into the molecular layer where they synapse with parallel fibers of granule cells.
Identifier: GO:0021680
Parent terms: is a animal gross anatomical part developmental process; part of cerebellar cortex development
Child terms with annotated genes: cerebellar Purkinje cell layer morphogenesis (3)
